head
Homo sapiens, Harmonizome dataset GeneRIF Biological Term Annotations

The upper or anterior division of the animal body that contains the brain, the chief sense organs, and the mouth. (BRENDA Tissue and Enzyme Source Ontology, BTO_0000282)

Set type: biological term
Association: gene-biological term associations from literature-supported statements describing functions of genes
Measurement: association by literature curation

Genes (591):
ABCB1, ABCC1, ABCC10, ACBD3, ACKR3, ACVR2A, ADAM17, ADCY5, ADH1B, ADH1C, ADIPOQ, AHSG, AKR1C1, AKR1C2, AKR1C3, AKT1, AKT3, ALCAM, ALDH1A1, ALDH2, ALOX5, ANO1, ANPEP, ANXA11, ANXA5,
ANXA6, AP4M1, APEX1, APOE, AR, ARG1, ARG2, ARHGDIA, ARHGEF12, ART1, ASPM, ATF2, ATM, ATP2A2, ATP2A3, AURKA, BAX, BBC3, BCL11B, BCL2, BCL2L1, BCL6, BDKRB2, BDNF, BHMT,
BIRC2, BIRC5, BMI1, BMP2, BMP4, BRAF, BRCA1, BRCA2, BSG, C1QA, C1QB, C1QBP, C1QC, CA9, CACNA1A, CAMK2A, CAMP, CASP3, CASP8, CAV1, CCL2, CCN2, CCND1, CCNE1, CCNL1,
CCR3, CCR5, CCR7, CD34, CD4, CD40, CD40LG, CD44, CD46, CD5, CD74, CD82, CDC25A, CDC42, CDH1, CDKN1A, CDKN1B, CDKN2A, CDKN2B, CEACAM1, CEBPA, CERT1, CFLAR, CHD8, CHEK2,
CHGA, CHI3L1, CIITA, CKAP5, CLPTM1L, CLU, CNTF, COL18A1, COL1A2, COL2A1, CREBBP, CRP, CRYAB, CSF1, CSF2, CSF3, CSMD1, CSPG4, CTDSPL, CTLA4, CTNNB1, CTTN, CXCL12, CXCL8, CXCR4,
CYP1A1, CYP1A2, CYP1B1, CYP24A1, CYP2A13, CYP2A6, CYP2C9, CYP2D6, CYP2E1, DAPK1, DAXX, DCX, DDC, DDIT4, DELEC1, DES, DGKG, DICER1, DKK1, DKK3, DNMT3B, DOK1, DPYD, DSG1, DSG3,
DUSP1, E2F1, E2F2, EBAG9, EBF3, EFNA1, EFNB1, EGF, EGFR, EGLN1, EHMT1, EIF4E, EIF6, ENG, ENO1, ENO2, ENPEP, EPAS1, EPHA2, EPHA4, EPHB4, EPHX1, EPO, EPOR, ERBB2,
ERBB3, ERCC1, ERCC2, ERCC4, ERG, ETS1, EZH2, EZR, F2, F2R, F5, F7, FADD, FANCC, FAS, FASLG, FASN, FBXW7, FCGR3A, FERMT2, FGF2, FGFR1, FGFR3, FGFR4, FHIT,
FLT1, FOXM1, FOXP3, FURIN, FUT5, FXYD5, GALR1, GALR2, GJB2, GJB6, GLI1, GLI2, GLI3, GNAS, GNB3, GNG7, GOLGA3, GPAA1, GPBAR1, GPD1L, GPR87, GPX3, GREM1, GRIN2B, GRN,
GRP, GRPR, GSTM1, GSTM3, GSTO1, GSTO2, GSTP1, GSTT1, H2AX, HBEGF, HECA, HGF, HIF1A, HIF1AN, HK2, HLA-DRB1, HMGB1, HMOX1, HOXA1, HOXD10, HPSE, HPSE2, HRAS, HSPA1A, HSPA8,
HSPD1, HYAL1, IFI16, IFI27, IGF1, IGF1R, IGFBP3, IGFBP5, IGFL1, IL10, IL13, IL18, IL1A, IL1B, IL23R, IL2RA, IL32, IL33, IL6, IL6ST, ING2, ING3, ING4, ING5, IRS1,
IRX1, ISCU, ITGA5, ITGA9, ITGAV, ITGB1, ITGB3, JAG1, KCNH2, KDR, KIF11, KIF5B, KISS1, KLF4, KLRB1, KLRK1, KPNB1, KRAS, KRT10, KRT14, KRT18, KRT19, LAMA3, LDHA, LEP,
LGALS7, LIMD1, LIN28B, LIPC, LMNA, LOXL4, LPA, LPIN1, LRIG1, LYN, MAGEA4, MAL, MAPK1, MAPK14, MAPK8, MAPK9, MAPT, MC1R, MCM2, MCPH1, MDK, MDM2, MDM4, MECP2, MET,
MGMT, MIR101-1, MIR107, MIR125A, MIR134, MIR137, MIR141, MIR146A, MIR149, MIR196A2, MIR200C, MIR203A, MIR205, MIR21, MIR210, MIR212, MIR27B, MIR29A, MIR29B1, MIR29C, MIR302A, MIR31, MIR34A, MIR885, MKI67,
MLH1, MME, MMP1, MMP10, MMP12, MMP2, MMP3, MMP9, MRC2, MSH2, MST1R, MTAP, MTBP, MTDH, MTHFR, MTOR, MTR, MTRR, MUC1, MUC4, MUTYH, MYBBP1A, MYC, MYH11, MYH6,
MYO10, MYO15A, MYO6, MYO7A, NAE1, NANOG, NAT1, NAT2, NBN, NEDD9, NEFL, NEIL1, NF2, NFKB1, NFYA, NGF, NHEJ1, NIBAN1, NINL, NOD1, NOL4, NOS2, NOS3, NOTCH1, NOX4,
NQO1, NR1I2, OGFR, OGG1, OPA1, OPRM1, P2RY12, PAFAH1B3, PARP1, PAX8, PIK3CA, PIK3CG, PIM1, PIN1, PKP1, PLA2G2D, PLCE1, PLEC, PLPP1, PML, PON1, POU5F1, PPARG, PPFIA1, PPIA,
PPP1R13L, PPP1R9B, PRAME, PREP, PRKCA, PRKCE, PROM1, PTCH1, PTEN, PTGES, PTGS1, PTGS2, PTK2B, PTMA, PTPN13, PTPRC, PTPRS, PTPRZ1, PTX3, RAB25, RAC1, RAD51, RAD51C, RAF1, RAN,
RAP1A, RAP1GAP, RARB, RASSF1, RB1, RCHY1, RELA, RET, RFC1, RHOC, ROBO1, RPL23, RPS6KA3, RUNX3, S100A2, S100A4, S100B, SBF1, SCIN, SDHB, SDHC, SDHD, SELENON, SELL, SEMA4D,
SERPINB13, SERPINB2, SERPINE1, SERPINH1, SERTAD1, SET, SH3GL2, SH3KBP1, SIRT1, SIRT2, SIRT5, SIRT6, SIRT7, SKP2, SLAMF1, SLC1A2, SLC25A28, SLC2A1, SLC2A3, SLC5A8, SLC6A4, SLPI, SMAD2, SMAD4, SMARCA2,
SNAI1, SNCA, SOCS1, SOCS3, SOD2, SORL1, SOX2, SP3, SPECC1, SPHK1, SPINK5, SPP1, SRC, SREBF1, SSB, STAT1, STAT3, STAT5A, STAT5B, STK11, SUMO1, SUMO2, SUMO3, TALDO1, TAP1,
TAX1BP1, TBX3, TCF21, TERT, TES, TFAP2A, TFPI, TGFA, TGFB1, TGFB2, TGFBR1, TGM3, TIAM1, TIMP1, TIMP2, TIMP3, TLN1, TLR3, TLR4, TLR7, TNF, TNFAIP2, TNFRSF10A, TNFRSF11A, TNFRSF11B,
TNFRSF4, TNFRSF6B, TNFRSF9, TNFSF11, TNNI3, TOP2A, TP53, TP53I3, TP63, TP73, TPX2, TRA, TRADD, TRB, TRPC6, TRPM7, TXNIP, TYMS, UBE2Q2, UGT1A1, UGT1A7, UMPS, UROD, VAV2, VCL,
VDR, VEGFA, VHL, VIM, VTN, WT1, WWOX, XIAP, XRCC1, XRCC3, XRCC4, XRCC5, YAP1, YWHAZ, ZFP36, ZNF195
